ATP-dependent activity, acting on DNA
Bos taurus, Gene Ontology annotations

Catalytic activity that acts to modify DNA, driven by ATP hydrolysis.

Identifier: GO:0008094
Synonyms: adenosinetriphosphatase (DNA-dependent); ATPase activity, acting on DNA; ATPase, acting on DNA; DNA dependent ATPase activity; DNA-dependent adenosinetriphosphatase activity; DNA-dependent ATPase activity
Parent terms: is a catalytic activity, acting on DNA; is a ATP-dependent activity
Child terms with annotated genes: DNA helicase activity (53); DNA clamp loader activity (9); DNA topoisomerase type II (double strand cut, ATP-hydrolyzing) activity (3); DNA translocase activity (2); DNA/RNA helicase activity (6); ATP-dependent DNA/DNA annealing activity (4); DNA clamp unloader activity (2); ATP-dependent protein-DNA unloader activity (1); ATP-dependent chromatin remodeler activity (25); ATP-dependent DNA damage sensor activity (17)
Aspect: molecular function
Evidence codes: IBA biological aspect of ancestor; IEA electronic annotation; ISS sequence or structural similarity

Genes annotated directly (5):
- BPTF (bromodomain PHD finger transcription factor): contributes to, IEA
- DMC1 (DNA meiotic recombinase 1): enables, IEA; IBA
- RAD51 (RAD51 recombinase): enables, IEA; IBA
- RAD51D (RAD51 paralog D): enables, ISS; IBA
- RBBP4 (RB binding protein 4, chromatin remodeling factor): contributes to, IEA

Genes annotated directly: enables, IEA (19):
- BLM (BLM RecQ like helicase)
- BTAF1 (B-TFIID TATA-box binding protein associated factor 1)
- CHD8 (chromodomain helicase DNA binding protein 8)
- DHX36 (DEAH-box helicase 36)
- ERCC6 (ERCC excision repair 6, chromatin remodeling factor)
- HLTF (helicase like transcription factor)
- IGHMBP2 (immunoglobulin mu DNA binding protein 2)
- MSH2 (mutS homolog 2)
- MYO18A (myosin XVIIIA)
- RAD51B (RAD51 paralog B)
- RAD54L (RAD54 like)
- RFC3 (replication factor C subunit 3)
- RUVBL1 (RuvB like AAA ATPase 1)
- RUVBL2 (RuvB like AAA ATPase 2)
- SMARCA4 (SWI/SNF related, matrix associated, actin dependent regulator of chromatin, subfamily a, member 4)
- TOP2A (DNA topoisomerase II alpha)
- TTF2 (transcription termination factor 2)
- XRCC5 (X-ray repair cross complementing 5)
- XRCC6 (X-ray repair cross complementing 6)

Further genes annotated to more specific terms (85):
- DDX11 (DEAD/H-box helicase 11)
- SMARCD2 (SWI/SNF related, matrix associated, actin dependent regulator of chromatin, subfamily d, member 2)
- SMARCC1 (SWI/SNF related, matrix associated, actin dependent regulator of chromatin subfamily c member 1)
- HELLS (helicase, lymphoid specific)
- MORC2 (MORC family CW-type zinc finger 2)
- WAPL (WAPL cohesin release factor)
- SRCAP (Snf2 related CREBBP activator protein)
- DSCC1 (DNA replication and sister chromatid cohesion 1)
- CECR2 (CECR2 histone acetyl-lysine reader)
- NAV2 (neuron navigator 2)
- RFC5 (replication factor C subunit 5)
- MCM9 (minichromosome maintenance 9 homologous recombination repair factor)
- RTEL1 (regulator of telomere elongation helicase 1)
- MCM8 (minichromosome maintenance 8 homologous recombination repair factor)
- CHD7 (chromodomain helicase DNA binding protein 7)
- SMARCA5 (SWI/SNF related, matrix associated, actin dependent regulator of chromatin, subfamily a, member 5)
- PMS2 (PMS1 homolog 2, mismatch repair system component)
- SMARCB1 (SWI/SNF related, matrix associated, actin dependent regulator of chromatin, subfamily b, member 1)
- ZRANB3 (zinc finger RANBP2-type containing 3)
- G3BP1 (G3BP stress granule assembly factor 1)
- CHD1L (chromodomain helicase DNA binding protein 1 like)
- ARID1A (AT-rich interaction domain 1A)
- SMARCD3 (SWI/SNF related, matrix associated, actin dependent regulator of chromatin, subfamily d, member 3)
- RAD51C (RAD51 paralog C)
- SPO11 (SPO11 initiator of meiotic double strand breaks)
- TWNK (twinkle mtDNA helicase)
- RECQL (RecQ like helicase)
- TOP2B (DNA topoisomerase II beta)
- RFC4 (replication factor C subunit 4)
- CHTF18 (chromosome transmission fidelity factor 18)
- ERCC3 (ERCC excision repair 3, TFIIH core complex helicase subunit)
- CHD6 (chromodomain helicase DNA binding protein 6)
- MLH1 (mutL homolog 1)
- MSH3 (mutS homolog 3)
- SMARCAD1 (SWI/SNF-related, matrix-associated actin-dependent regulator of chromatin, subfamily a, containing DEAD/H box 1)
- HELQ (helicase, POLQ like)
- ERCC6L (ERCC excision repair 6 like, spindle assembly checkpoint helicase)
- XRCC2 (X-ray repair cross complementing 2)
- HELB (DNA helicase B)
- CHTF8 (chromosome transmission fidelity factor 8)
- MCM2 (minichromosome maintenance complex component 2)
- RAD50 (RAD50 double strand break repair protein)
- RFC2 (replication factor C subunit 2)
- TP53 (tumor protein p53)
- DNA2 (DNA replication helicase/nuclease 2)
- SETX (senataxin)
- MCM4 (minichromosome maintenance complex component 4)
- UPF1 (UPF1 RNA helicase and ATPase)
- MCM7 (minichromosome maintenance complex component 7)
- DAXX (death domain associated protein)
- MCM5 (minichromosome maintenance complex component 5)
- ATAD5 (ATPase family AAA domain containing 5)
- MLH3 (mutL homolog 3)
- CHD4 (chromodomain helicase DNA binding protein 4)
- HFM1 (helicase for meiosis 1)
- RAD54L2 (RAD54 like 2)
- MSH5 (mutS homolog 5)
- ASCC3 (activating signal cointegrator 1 complex subunit 3)
- INO80 (INO80 complex ATPase subunit)
- FANCM (FA complementation group M)
- SMARCD1 (SWI/SNF related, matrix associated, actin dependent regulator of chromatin, subfamily d, member 1)
- RECQL4 (RecQ like helicase 4)
- SMARCAL1 (SWI/SNF related, matrix associated, actin dependent regulator of chromatin, subfamily a like 1)
- RFC1 (replication factor C subunit 1)
- MCM6 (minichromosome maintenance complex component 6)
- MSH4 (mutS homolog 4)
- RSF1 (remodeling and spacing factor 1)
- DHX9 (DExH-box helicase 9)
- ERCC2 (ERCC excision repair 2, TFIIH core complex helicase subunit)
- PMS1 (PMS1 homolog 1, mismatch repair system component)
- RECQL5 (RecQ like helicase 5)
- XRCC3 (X-ray repair cross complementing 3)
- PIF1 (PIF1 5'-to-3' DNA helicase)
- POLQ (DNA polymerase theta)
- CHD3 (chromodomain helicase DNA binding protein 3)
- DDX1 (DEAD-box helicase 1)
- FBH1 (F-box DNA helicase 1)
- ZGRF1 (zinc finger GRF-type containing 1)
- MCM3 (minichromosome maintenance complex component 3)
- MSH6 (mutS homolog 6)
- WRN (WRN RecQ like helicase)
- DHX30 (DExH-box helicase 30)
- SUPV3L1 (Suv3 like RNA helicase)
- RAD17 (RAD17 checkpoint clamp loader component)
- BRIP1 (BRCA1 interacting helicase 1)
